Gene class: Minor Salivary Gland - Minor salivary glandular cells (cell type enriched in tissue)
Species: Homo sapiens
Database: Human Protein Atlas

Genes (1130):
PRSS33 ARRDC3 GAL TSPAN1 NPC1 SYT9 TMEM210 TDRKH SLC17A5 C11orf52 PDXDC1 NT5C3B CLCF1 DHX16 PLXNB2 FUT2 MUC7 KCNS3 ASTN1 NFKBIL1 TBX10 CTH GMEB2 PCGF3 PEX16
CAPN13 GLB1L2 SBNO2 DEFB1 PIK3IP1 CLPSL2 SNPH KIAA1671 HNF4G CYB561 NFKB2 KIAA0040 PAWR ATG13 ANKRD49 ALDH1L1 CREB3L4 MYEF2 CTBP2 ABHD5 RRBP1 AVIL PSKH1 GLB1L3 OSCP1
C2CD4A SYCP1 COL22A1 DCBLD2 SLITRK6 ZNF165 SLC25A17 BCL6 SLC4A8 KRT86 CCN1 VNN1 TFF1 UBALD2 CA2 ITGB8 SLC25A6 GK CDR2L PRR27 TIGD2 SECISBP2 CHAD SYTL2 MARCHF6
STK39 VSTM2L ASS1 CEP41 ZGLP1 GRAMD2B CFAP119 AUH GOLM1 DNAH5 SMIM31 SLC5A6 MGAM CLDN10 BLACAT1 AVL9 LDLRAD2 ATP2A3 DYNC2I2 SHC2 TGFB2 OR2I1 TRIL SBK1 DMAP1
PRKAB1 MARCHF10 CEP85L PITRM1 BAHD1 MIEF2 ARL6IP4 P4HB TNK1 SEMA4G RAB19 CAMK2N2 ZNF23 TSPAN8 PIP5K1B SERPINA3 PCDHGA8 TM9SF3 ADGRE3 CDK5RAP2 CLDN3 TAS1R1 MANEAL ECT2L BHLHA15
ST6GALNAC1 TMEM61 CYTH2 ATF4 TBC1D16 CSNK1E COL9A1 NRTN SGSM3 LITAF PROSER2 FAM177B PANX2 SYT13 VPS37C RIPPLY1 CGREF1 C1orf226 TLL2 CTIF CYP2J2 SLC7A4 MARCHF3 SPCS1 UPP2
AARD MYRIP SLITRK5 PXDC1 CP SLC5A1 PIK3AP1 SCAMP4 ARMC3 B3GAT3 FADS2 FER1L5 PGM3 FZD5 APCDD1L CSNK1D TRAF4 PLEKHB1 MACC1 YIPF2 DACH2 ENTPD8 SNTB1 C8B NOS1AP
MGST1 TLE1 MATCAP2 MCF2L KDM1A YPEL1 SLC4A3 AMTN KLHDC4 PTPRF VRK3 ZNF358 ZSCAN9 GLRX WDR45 SLC31A2 NUCB2 SAP30BP PAQR4 CHI3L1 RASAL1 DTNB RASD2 RASSF10 PLEKHA6
RAP1GAP VWA1 CAPN2 TMEM59 PLPP5 GPRC5D FOLH1 CCDC9B KDELR3 SAA2 PDZK1IP1 MAP1S PAG1 TBC1D8 MSMB TMEM106C CIMAP1B UGT2B15 INPP5K TENT5A CRYL1 CD46 REG4 APOLTP PIK3R3
SLC34A2 SYS1 SVOPL TMUB2 SCGB3A1 KCTD14 PRR15L CFAP73 TANC2 KLHL2 INHBB ZC3H12A FOXA1 NXPH1 CXCL3 TRNAU1AP KIR3DL2 GALNT12 CCNL2 CRACR2A WDR93 TBC1D22B NEDD9 ADM2 NRG3
RCN1 CCL28 ATP13A3 FUOM RAB17 FAM107B PCDHGA7 CNPY2 AFF3 CHST6 PON3 PLEKHJ1 CRYBB3 FAM89B KCNAB3 PHGDH ZFHX2 GNE RHCE CFAP99 FAM167A KRT83 ETV1 CNMD POMT2
GNAO1 PRR4 FMOD CYB561D1 ZNF107 MUC1 VAMP8 FDX2 IFRD2 RGP1 RIMS1 AQP6 SHISA8 NATD1 TPD52 TENT5C RGS7BP FBLIM1 MEGF6 DUSP8 ANG PRRT3 PEX7 DLK1 MYCBPAP
STX1A EXTL3 SESTD1 RAB3IP AK9 PIP CARHSP1 DOCK5 TMEM253 TNFRSF11A CFTR KEL KDELR2 OAT JTB ZSCAN16 GALNT5 PELI3 ZFYVE27 PHLDA1 ZXDC LIMK2 GALE IGF1R PYCR1
ENOSF1 SRARP TMEM229A TMEM208 PLCXD2 PLEKHS1 GPT2 BEX2 SLC52A3 TFF2 TMEM214 ABHD11 AGR2 SMAD9 ZNF552 MARVELD3 BPIFB1 TNS4 IMPG1 ZSWIM4 TBC1D8B NKX3-1 TMC5 HHIPL2 SLPI
PLA2G2C HSCB SFXN2 TLR2 CYB5R2 ZNF653 OS9 LTO1 TESC CLDN24 FAM241B F5 MISP OR2T3 DAPK2 ARHGAP26 SPATA2L CRACR2B RIPK2 FOLR1 NUS1 CSRNP2 IL17RB BSCL2 RAB11FIP1
MLXIP MTUS1 GPAT4 ATAD3C CDK2 TNFRSF10B DST CXCL6 WBP2 SMCO4 ARRDC1 LHFPL7 GRIA4 PIGR FKBP1B INPP5D TMEM265 SEC14L2 EPCAM STX3 LRRIQ4 MROH1 ZMIZ2 GNMT CD151
RPS27L NRSN2 HES6 SPOCD1 TBC1D24 LRRC26 ARHGAP44 NECTIN2 KRT19 MUC19 LMAN1L WWC1 CRISP3 SLC22A10 RRAS2 REXO2 GOLT1A ESM1 SECTM1 DAP SYCE1L TNFSF15 PTTG1IP POU5F1B GCNT3
KRT23 TCIM CTTN CACNG4 NT5DC3 EDEM3 CGNL1 RNASE4 SLC33A2 CCDC175 IL20 TMEM132A LPAR2 DNALI1 LNX2 KMT5C B3GNT9 CAMP MELTF SLC12A2 OFD1 RALYL AQP5 CTXN1 ARFGEF3
ZMYND15 GRAMD1A KCNMB3 LEMD1 TBC1D30 AGFG2 FAM227A APOF SLC37A2 KCNH5 INSR HSBP1L1 RNASET2 CT83 PTPRN2 NUPR1 SCGB2A1 GDF15 TNFSF13 SLC46A3 MKS1 SLC26A8 MMP25 CXCL16 AQP2
NARF EPPK1 NAGLU SHB CHAF1B CCDC160 MED9 ATP6V0E2 FAM174B LIPH YIPF1 UNC5A CRYM C11orf91 CDC42EP5 ALDH1L2 S100A1 ZBTB38 DDR1 RYR2 ITGB4 TPPP2 PLPP2 AGBL5 PIP5K1C
FICD GNAS SCAND3 SLC43A2 PTH2R FRK BBC3 SAA4 BPIFB6 BEND7 AGR3 SQSTM1 AGMAT TMED3 ELOF1 MARCKSL1 SLC5A8 BSPRY PLSCR1 SFI1 ANO7 OSBP2 FCGBP DNAJC1 PHKG2
PRKACB LDOC1 WDR83 B3GNT6 NCEH1 PACSIN1 BAIAP2L1 FAM3D USP54 UCK1 SERP1 PRRG2 CFB KRTAP5-1 ITLN1 SLC39A11 SPINT1 RUNX1 DNASE2B GGA2 KRT18 PLOD2 RNF182 SIPA1L1 OLAH
OXGR1 C4BPA MYO5B DYNC1LI2 NEDD4L CIMIP2C CADM1 CALCOCO1 ACOT9 PIGO SLC67A2 BCKDK TRIM11 CLDN12 TNFRSF19 MEN1 MAGI1 MYO10 FUT9 GDF5 HOMER2 GPT ARFIP2 SERPINA11 MFSD12
MAP3K15 SIGIRR CHRM1 DIRAS1 DPM3 EVA1C LRRC74A TBC1D13 RAB11B PTPN2 VTI1B JAGN1 PIK3R1 SPRING1 PATJ TRAPPC14 C17orf107 CATSPERB CABS1 CPLX3 PPP1R36 CC2D1A ZNF878 SLC37A4 DUSP6
IL13RA2 LFNG NCOA7 MCFD2 ACTN1 PARM1 LTBR P4HA2 ABHD1 SLC8B1 RHD ARVCF ZNF528 SAT1 CFAP65 TESMIN HADH VMP1 TMC6 RAB11FIP5 FGF12 PCDHGB4 F2RL1 CDK18 BCL2L1
DTNBP1 RNASE8 GIGYF1 MRNIP WFDC1 DAPK3 RGCC SLC6A20 SLC16A14 HMGCS2 TPK1 FHIP2B GCSAM PROM1 RHOC CCDC157 CFAP43 HSD17B2 BACE2 PLIN5 METRN B3GNT3 CNGB1 KCNN4 OVOL2
LPCAT1 MINAR1 OSMR NPTXR RDH10 CDC34 HPS5 GALNT6 C4BPB DRC4 PCDHB13 TRIB3 LRG1 LRATD2 SLC28A3 RBPMS VPS37B SELENBP1 EDN1 PPM1H NCALD ZDHHC9 SLC6A14 CEMIP2 CYP2R1
GTPBP2 ERMN KIAA0319 FAM50A TMPRSS3 ERP29 RNF121 EPHA5 CHID1 FBXO10 PRR36 LDLRAD1 CTC1 ERC2 RAP1GAP2 CDH12 PF4 TTYH3 BCL6-AS1 FAM193B FAM53C RASA2 EFNA1 CSN2 RNF24
H6PD TMPRSS7 PKDCC KCNG4 CYP39A1 NR2E3 SEZ6L2 TMEM258 CRISP1 C1QTNF3 PSME4 BPIFB2 STARD10 TMEM217 WDR13 MAK KHNYN CSN3 CES5A GABARAPL1 UNC80 PRPF40B RAB24 PDXK CTPS2
HDLBP SPIRE2 C6orf58 ZMYND8 CTBS KAZALD1 OR1L8 NRK MRAP2 CX3CL1 TUBB2B SACS DLG3 C5orf46 MGAT4B ANXA10 RELB XBP1 LITAFD NCMAP PIGG RCC1 GLYATL1 PERCC1 PGM2L1
TGIF1 OR2G6 JMJD4 NALF2 TRIM67 WIPI1 SHTN1 ATP2B2 NPY1R TMUB1 TNFSF10 CD59 ACY3 GATD1 SLC11A2 ACVR1C DNAJB12 AZGP1 DDRGK1 GMDS HDAC7 TMEM139 TCN1 STEAP3 ERRFI1
SUSD6 ASXL1 AP1M2 PBLD P3H3 FBXL2 ZNF586 GRIA2 C9orf152 ZPLD1 MCEE GATA3 ANXA3 TCEA3 CAPN9 SLC26A2 ELF5 HID1 GGTA1 SLC41A2 BIK POLL MORN3 SPDEF SH2D3A
GLB1L GJC3 CCDC110 TSPAN13 NR2C2AP TCEAL2 GABRB1 ERBB3 LHFPL2 TRPC4AP SLC12A8 FMO5 SLC25A37 LIF TEAD3 FAM20C CHI3L2 IQUB ADAM9 PCDH1 CARS1 SLC25A42 PVR MARCHF11 KIF13B
ELAPOR1 PACS1 ARAF SPATS2 WFDC3 MSI1 CLASRP LBX2 ATP11A B4GALT1 DDIT3 ALDH1A3 VPS51 SOSTDC1 ERN2 STXBP2 PABPC1L2B LPO TMEM150A MGAM2 DTNA FBXW4 EGF SCNN1A CXCL1
SMIM1 RAB43 FKBP11 SHROOM1 ZG16B BRPF3 HELZ2 ZNF648 CCDC71L C1orf198 FOXA3 TAF10 MAPK8IP2 SLC31A1 MMP24OS CADPS2 DPP4 WDR90 GDPD1 SMIM22 PGAP6 DUSP23 TSPAN33 PRDX4 PLA2R1
DNAJB2 COMMD4 ROPN1B NPDC1 C11orf24 WDR45B PXMP4 UCK2 SAA1 LRPAP1 FIZ1 GATM RAB4A FGL1 C2CD4D HIPK2 DCX SLC35C1 GALNT18 CANT1 NEXMIF PCDHGB5 SERINC2 NENF MPO
ERGIC1 CCDC107 HMGB3 PPP1R1B LYZ SPRED3 TEAD2 BACH2 CACFD1 MCRIP1 PAPSS2 ZNF598 ZNF765 CREB3L1 C1QTNF9B GABRG3 ZNF66 GPR75 GFPT1 SLC9C1 PHC2 ZNF524 DDX23 MAPKAPK2 GJB1
PLPP6 BCKDHB RAC3 ABCC3 MC1R LGALS3BP PAIP2B TNFRSF12A SLC39A7 FZD3 NHSL3 STATH TEPSIN INO80B SAMD13 LIMK1 SOX8 CLDN4 NANOS1 MAGED1 STYK1 CABLES2 MUC5B GCH1 CXCL8
PIGQ TMEM263 DNAJC12 RNF148 FBXL8 CADPS ZNF33B PDE3B CRISP2 SLC23A1 TC2N CLIC6 ACE2 CENATAC KRT8 RAB11FIP4 CXCL2 PNPLA7 NDOR1 PTRH2 GGT1 CCNG1 MATN4 DMTN MAGIX
ARL1 PIERCE1 SECISBP2L ASPHD1 NEU1 NANS PNRC1 AP4M1 C3orf52 PODXL SACK1E ZGPAT OAZ3 TMEM181 TUSC2 PLAUR NCLN RAB26 TMEM184B MESP2 CES3 TTC6 IGF2BP2 NDRG2 SLC9A1
INTS6L PKN3 RABAC1 FCHSD1 ANKRD36C FNBP1L CCDC87 SLC9A8 DIRAS2 FDCSP ARHGAP8 TIGD3 MMP24 TMEM120B LYN DCUN1D4 TMEM92 PITPNC1 POLR3H VWA3B FAM222A CGN GCNT2 CCDC15 STK33
MIA3 FAAH2 FBXO6 RNASE13 ERLEC1 TRPV5 SDC4 CHRM3 RTKN BATF2 ERBB4 LRRC31 GLIS3 CAMKK1 SLC13A2 ZNF419 AP5Z1 SMPDL3B CXADR PNKP C13orf46 ALDH18A1 SLC35D4 PGBD5 UGT2B28
MESP1 ZNF217 RDH11 PTCH2 CFAP90 SPINK14 SRPRA PABPC1L2A NXPE2 SLC60A1 ZNF48 TIGD6 MANSC1 DMBT1 GALNTL6 DMRTA1 ROPN1 ENKD1 MYDGF PTGES BSDC1 RAD51B IL18BP EPO LURAP1L
TMEM121B SLC13A3 PSG8 RHPN2 FARP1 SOX4 GRIN1 RPS19BP1 SMIM33 PNPLA2 NPY5R ALKAL1 MYO6 PIERCE2 SLC38A1 PGCKA1 ENTPD3 EPB41L5 DGKQ KCNQ1 TMEM234 ST6GAL1 CDC42EP1 SLFN5 LRRC46
ITIH6 OCIAD2 TFF3 KLHDC3 SLC22A17 ABCB9 THBS1 STK16 GMPPB SSR4 ACTBL2 MYH9 KRT7 AEN CNNM4 MUC4 SOFU1 NUPR2 SEC11C GPR137 TMEM125 ADGRG1 TLCD4 MISP3 COPG1
DPY19L3 RTN1 ALDH6A1 AP3D1 STAC2
